sno(s)RNA processing
Candidozyma auris, Gene Ontology annotations

Any process involved in the conversion of a primary snoRNA family RNA transcript into a mature snoRNA (eukaryota) or sRNA (archaea).

Identifier: GO:0043144
Parent terms: is a RNA processing; is a sno(s)RNA metabolic process
Aspect: biological process
Evidence codes: IEA electronic annotation

Genes annotated directly (1):
- B9J08_004991: acts upstream of or within, IEA
